GO term: beta-catenin-ICAT complex
Species: Rattus norvegicus
Database: Gene Ontology annotations
Description: Transcription factor complex that inhibits binding of Tcf to beta-catenin while preserving interaction of catenin with cadherin thus inhibiting transcription mediated by beta-catenin-Tcf complex.
Identifier: GO:1990711
Synonyms: CTNNB1-CTNNBIP1 complex
Parent terms: is a RNA polymerase II transcription repressor complex
Aspect: cellular component
Evidence codes: IEA electronic annotation; ISO sequence orthology

Genes annotated directly (2):
- Ctnnb1 (catenin beta 1): part of, ISO
- Ctnnbip1 (catenin, beta-interacting protein 1): part of, IEA; ISO
